Organism: Homo sapiens
Source: Biocyc, Enrichment Map gene sets

Genes (20):
- BPNT2 (3'(2'), 5'-bisphosphate nucleotidase 2)
- IMPA1 (inositol monophosphatase 1)
- IMPA2 (inositol monophosphatase 2)
- INPP1 (inositol polyphosphate-1-phosphatase)
- INPP5A (inositol polyphosphate-5-phosphatase A)
- INPP5B (inositol polyphosphate-5-phosphatase B)
- INPP5D (inositol polyphosphate-5-phosphatase D)
- INPP5F (inositol polyphosphate-5-phosphatase F)
- INPP5J (inositol polyphosphate-5-phosphatase J)
- INPP5K (inositol polyphosphate-5-phosphatase K)
- INPPL1 (inositol polyphosphate phosphatase like 1)
- IPMK (inositol polyphosphate multikinase)
- ITPKA (inositol-trisphosphate 3-kinase A)
- ITPKB (inositol-trisphosphate 3-kinase B)
- ITPKC (inositol-trisphosphate 3-kinase C)
- MINPP1 (multiple inositol-polyphosphate phosphatase 1)
- OCRL (OCRL inositol polyphosphate-5-phosphatase)
- PTEN (phosphatase and tensin homolog)
- SYNJ1 (synaptojanin 1)
- SYNJ2 (synaptojanin 2)

Pathway: superpathway of D-myo-inositol (1,4,5)-trisphosphate metabolism
Identifier: PWY-6358
